Curated Gene Ontology annotations of one organism
Evidence codes: ISS sequence or structural similarity

cytoskeleton (cellular component, GO:0005856)
- B3EXH3 (Beta-actin): located in, ISS

dense body (cellular component, GO:0097433)
- B3EXH3: located in, ISS

focal adhesion (cellular component, GO:0005925)
- B3EXH3: located in, ISS

plasma membrane (cellular component, GO:0005886)
- B3EXH3: located in, ISS

Organism: Parajulis poecilepterus
